Organism: Homo sapiens
Source: miEAA, miRTarBase mature

microRNAs (165):
hsa-miR-4795-5p, hsa-miR-6845-3p, hsa-miR-524-5p, hsa-miR-3942-3p, hsa-miR-8053, hsa-miR-548g-5p, hsa-miR-190a-3p, hsa-let-7b-5p, hsa-miR-6765-3p, hsa-miR-520h, hsa-miR-27a-3p, hsa-miR-199a-5p, hsa-miR-4666a-3p, hsa-miR-6894-5p, hsa-miR-216a-3p, hsa-miR-5094, hsa-miR-519c-3p, hsa-miR-4681, hsa-miR-92b-3p, hsa-miR-3613-3p, hsa-miR-300, hsa-miR-124-3p, hsa-miR-548c-3p, hsa-miR-335-5p, hsa-miR-519d-3p,
hsa-miR-641, hsa-miR-2392, hsa-miR-6741-3p, hsa-miR-6746-5p, hsa-miR-128-3p, hsa-miR-19b-3p, hsa-miR-1185-1-3p, hsa-miR-519b-3p, hsa-miR-181b-5p, hsa-miR-1284, hsa-miR-6782-5p, hsa-miR-1277-5p, hsa-miR-17-5p, hsa-miR-4284, hsa-miR-548d-3p, hsa-miR-6867-5p, hsa-miR-495-3p, hsa-miR-203b-3p, hsa-miR-4539, hsa-miR-4708-3p, hsa-miR-148a-3p, hsa-miR-6716-5p, hsa-miR-19a-3p, hsa-miR-181d-5p, hsa-miR-520g-3p,
hsa-miR-3681-3p, hsa-miR-149-5p, hsa-miR-20a-5p, hsa-miR-6511b-5p, hsa-miR-5688, hsa-miR-98-3p, hsa-miR-92a-3p, hsa-miR-484, hsa-miR-6741-5p, hsa-miR-1247-3p, hsa-miR-506-5p, hsa-miR-1468-3p, hsa-miR-4301, hsa-miR-593-3p, hsa-miR-7-2-3p, hsa-miR-518a-5p, hsa-miR-1307-3p, hsa-miR-181a-5p, hsa-miR-450b-5p, hsa-miR-7-1-3p, hsa-miR-205-3p, hsa-miR-30b-5p, hsa-miR-4709-5p, hsa-miR-130b-3p, hsa-miR-3133,
hsa-miR-2277-3p, hsa-miR-6776-5p, hsa-miR-548h-3p, hsa-miR-449b-3p, hsa-miR-4286, hsa-miR-4428, hsa-miR-548bb-3p, hsa-miR-4691-3p, hsa-miR-1304-3p, hsa-miR-548aj-5p, hsa-miR-2276-3p, hsa-miR-30d-5p, hsa-miR-1185-2-3p, hsa-let-7a-3p, hsa-miR-3666, hsa-miR-299-5p, hsa-miR-1228-3p, hsa-miR-4262, hsa-miR-6742-3p, hsa-miR-454-3p, hsa-miR-519a-3p, hsa-miR-7851-3p, hsa-miR-1229-5p, hsa-miR-410-3p, hsa-miR-4786-5p,
hsa-miR-30e-5p, hsa-miR-212-3p, hsa-miR-6818-3p, hsa-miR-6890-3p, hsa-miR-301b-3p, hsa-miR-4442, hsa-miR-6895-3p, hsa-miR-197-5p, hsa-miR-4668-3p, hsa-miR-30c-5p, hsa-miR-6771-5p, hsa-miR-3155a, hsa-let-7b-3p, hsa-miR-7106-5p, hsa-miR-1283, hsa-miR-223-5p, hsa-miR-6811-5p, hsa-miR-106a-5p, hsa-miR-3121-3p, hsa-miR-605-5p, hsa-miR-3132, hsa-miR-4295, hsa-miR-4251, hsa-miR-93-5p, hsa-miR-520d-5p,
hsa-miR-548ac, hsa-miR-4717-5p, hsa-miR-4803, hsa-miR-6083, hsa-miR-152-3p, hsa-miR-511-3p, hsa-miR-548z, hsa-miR-548b-3p, hsa-miR-301a-3p, hsa-miR-20b-5p, hsa-miR-526b-3p, hsa-miR-381-3p, hsa-miR-187-5p, hsa-miR-802, hsa-miR-527, hsa-miR-539-5p, hsa-miR-132-3p, hsa-miR-4638-5p, hsa-miR-27b-3p, hsa-miR-5011-5p, hsa-let-7f-1-3p, hsa-miR-548x-5p, hsa-miR-181c-5p, hsa-let-7f-2-3p, hsa-miR-548aw,
hsa-miR-3605-5p, hsa-miR-130a-3p, hsa-miR-106b-5p, hsa-miR-7704, hsa-miR-744-5p, hsa-miR-30a-5p, hsa-miR-140-5p, hsa-miR-548f-5p, hsa-miR-377-3p, hsa-miR-26b-3p, hsa-miR-1972, hsa-miR-3617-5p, hsa-miR-3155b, hsa-miR-148b-3p, hsa-miR-3913-3p

microRNA set: LDLR
